ZNF143 (zinc finger protein 143) (part 3 of 9)
Homo sapiens, GTRD 20.06

Method: at least one ChIP-seq meta-cluster of the factor in the promoter, -1000 to +100 bp from the transcription start site

Bound genes, continued:
UROD, LRRN3, OSBPL9, AC079354.2, NPW, CPNE9, SNORD42B, CACNG4, AL158801.3, ENSG00000237493, SRP72P2, AGO3, TTLL6, PHTF1, ENSG00000253120, SEMA4A, ENSG00000224886, CCDC127, AD000671.3, CACYBP, F12, ADPRH, RN7SKP288, LINC01271, ENSG00000253528,
TSACC, PDE5A, ZNF14, HMGB1P17, BCDIN3D-AS1, SF3A2, LGALS9, ENSG00000256248, MPV17L2, FAM86C2P, RNF187, PLCE1, ACACA, EDC3, RPAIN, CBL, MIR6881, CMPK1P2, CWH43, ULK3, NABP1, GRM7-AS3, ENSG00000242529, AL133245.1, ENSG00000237806,
SIPA1L1, SLC25A46, DPEP3, PRDX1, RNU6-696P, DACH2, ENSG00000249514, RPL24P3, TXNDC15, FST, PSD3, SEC61A1, ENSG00000259167, ENSG00000237276, DFFA, AK3, PAQR9-AS1, ZNF644, ADCK2, CPEB1-AS1, BRI3BP, LINC02961, CLPS, ENSG00000260340, AC087623.2,
HADHA, ENSG00000231072, CCDC134, COL4A2, RBMXL1, ENSG00000283515, CYB5D2, ENSG00000279048, GTF3C2, BNIPL, RN7SL849P, ZNF252P, FRG1HP, EMC10, ENSG00000279433, HMG20A, ENSG00000227766, GMNN, ZNF473, SIPA1L3, LRRC8A, SRL, SACK1G, AMBRA1, SLC2A8,
LYPD5, RESF1, ASIC4, LINC03126, CEP83, MIR933, AC027807.2, SGSM3, HLF, FAM187B, SLC16A6, SLF1, SPPL3, AL138899.1, LINC02523, ENSG00000270316, LINC01074, NKX6-1, AL392172.1, XRCC6, NKAIN4, ENSG00000179038, ENSG00000273025, FBXL20, ENSG00000255339,
AL139035.1, AL049612.1, METAP1, ZNF764, ENSG00000251151, ALAD, EIF1AD, DNAAF10, ENSG00000213711, CLCN5, RNF126, ACSL3, AC007952.6, SNORD3D, GCNT1, SLC25A39, CNEP1R1, LOC124900424, CFAP95, BATF3, MKKS, ENSG00000259235, ENSG00000260991, ENSG00000272459, EPRS1,
EEF1D, CTSH, KLHDC9, ULK1, AC073610.2, R3HDM2, GRB2, SCARNA7, FBXO47, ENSG00000233806, AC090360.1, TMLHE, AKAP8, AC087854.1, YIPF7, ECD, PLN, IARS2, EARS2, KIF23-AS1, ENSG00000234478, MED19, EIF4B, RPL5P25, CHD2,
CCDC149, ARSH, MT-TF, GARS1, AL121748.1, ST8SIA1, NR2F1, NR2E1, SERPINA5, IRF3, AC010731.2, ENSG00000227371, PNPLA8, ENSG00000215452, TMEM127, AC106872.9, COL9A2, ZNF180, TRAPPC9, ARL6IP6, LPAR2, ENSG00000220730, RMP64, OLFML2A, EXOSC3,
GTF2H2C, EMSY-DT, MDGA1, SCML4, STON1, AJAP1, RNU4-74P, ARHGAP44, RADX, ST6GALNAC6-1, ENSG00000229948, SLC22A14, ENSG00000231404, FBXO27, SERPINC1, ZNF593OS, TJAP1, ERMP1, AC002456.1, FOLR2, AC000058.1, PCDHB1-AS1, ENSG00000163156, ENSG00000228043, AL356441.1,
SSR3, FNDC4, ENSG00000226068, ENSG00000226199, TADA3, ARF3, DRC10, PSPC1, CCDC57, ASB7, SCYL3, MSH5, TTC9B, ENSG00000260624, AC138393.3, SPECC1L-ADORA2A, ENSG00000240281, IGFBP7, TUBB8P1, AC127024.3, TBC1D22B, PLSCR1, HMGN1, CALCOCO1, DUSP2,
ANKRD37, AC015912.1, LINC01198, MIR4661, IFIT5, IGF2BP3, RSBN1L, NR1H2, CCDC126, ENSG00000268279, TMPRSS6, SDCBP, POMP, ICA1L, S100A12, DENND2A, AC009061.1, ACY3, ENSG00000273297, CDV3, AC108463.2, ADNP-AS1, ENSG00000225746, FOXL1, ENSG00000271266,
CDC42SE2, ANKRD9, CHN2, ENSG00000235282, APLN, PCMTD1, MTCO3P12, PAX6, UBOX5-AS1, LINC02944, SLC10A6, GAS2L1, LIPT2, ESRP1, AGRN, SLC35F2, TRIM32, HK3, TAS2R1, CYC1, IRAG1-AS1, TSPAN5, ENSG00000221184, ENSG00000205534, AP000757.2,
ZNF530, DOCK5, ENSG00000231471, IGLV8-61, MIR502, MRPL50, MTERF3, MIR559, AC005920.4, AC021016.3, MIR3678, ARNT2-AS3, CHP1, LOC124904544, RPS19P2, ZNF30, ARHGEF4-AS1, BUD13, LOC107986951, SKOR1, ING1, ENSG00000261215, ZNF668, ENSG00000248702, UGCG,
RASGRF2, LINC01526, HDAC1, ADD3-AS1, LINC02550, CC2D1B, LPO, RIOK2, TMEM267, DST, PCSK5, PLCXD3, BTBD9-AS1, LCE3D, AC008406.3, BTBD2, MIR584, ENSG00000232912, ENSG00000250349, CXCL3, ENSG00000282728, PRKAR2B, ATP13A1, PDCD7, NKTR,
ENSG00000240219, RBM19, AC148477.2, ATG101, FLG-AS1, AADAT, PRRT2, EDARADD, PRTG, CDC7, AP000553.2, ENSG00000238199, EXD2, KLK6, MSI2, CORO1A, DPH5, ENSG00000188365, SH2D1A, HEATR5B, IRF8, ABHD5, COQ8B, ELOC, CRABP2,
MYOM3, LINC01829, CLDN1, FXR1, PRSS37, TAS2R40, RFX2, PTGS1, RCBTB2, DHRS7B, ATP2B1, ZNF140, LANCL2, AC083801.2, DEUP1, RARA-AS1, SPRED2, BTAF1, CEP164P1, PPP3CA, LINC00881, LDLRAP1, IYD, RNF34, ANKRD13B,
MCMBP, FER, POM121C, LYPD1, KLHL21, MYB, TTC23L-AS1, CFB, INPPL1, TRIM66, MANSC1, PIM1, RNA5SP21, SPIN2B, NDUFA5, RSPH3, NPR1, ZNF423, WDR87, RAD23B, ERBB2, MIR3666, ENSG00000254988, TNFRSF12A, TGM1,
PLSCR3, ENSG00000256708, PMPCA, MRPS10, SSRP1, ITGB3, TNRC6C, ENSG00000215067, ENSG00000237879, ENSG00000235333, CD72, KCNIP1-AS1, RAP2C, PNPT1, NAA20, AGXT, AC013549.3, RNU6-1211P, ENSG00000231188, ZNF326, SLC26A6, ETV1, ENSG00000253966, LOC124904582, ENSG00000197182,
WWC1, ZNF559-ZNF177, CHMP4A, ENO2, CTNNBL1, SIX4, ANKRD36C, AC008869.1, CFTR, PROX1, PUM3, NEDD4, IL7R, AP003071.1, DLK2, SEC14L4, ZMYND11, ENSG00000277718, PPFIA1, PCM1, SULT1A1, DTX2, OAS2, MAP4K2, PELI2,
MRPS11, AC002310.4, ENSG00000263307, NPL, ENSG00000267691, EBPL, HMGCLL1, OPRD1, GIPC1, MCHR2-AS1, DDX39B-AS1, CCNI2, RBM42, GSEC, SNX1, RPL21, GGCX, ENSG00000267426, SLC43A2, CCSER2, SORBS1, CDK16, ARHGEF1, GTSF1L, AL132712.2,
RNF40, ENSG00000224888, EXTL2, PELP1-DT, ENSG00000250715, GATA3, SSU72P1, SLC25A3P1, BACC1, ALPL, HOXD8, ST3GAL6, ARRDC3-AS1, CD207, MT4, ENSG00000232528, NBEAL1, PLCH2, AC025262.1, NBR2, ENSG00000261002, ANO8, ROGDI, HNRNPDL, TUBB8P3,
DPEP2NB, ENSG00000182230, LINC03100, BBIP1, DDIT4, KLHL8, ZBTB10, MIR7845, CYB5B, ZNF112, HMGN1P33, ABHD10, MARF1, LRRN4, RNVU1-27, CEMIP2, ZSCAN5C, ARFIP1, CARD10, ENSG00000225728, POMC, ENSG00000244879, ZFYVE16, ANO9, ENSG00000240180,
TMEM175, EMD, ENSG00000233073, AP002761.2, NR2F2, ENSG00000228247, OGFR-AS1, MRPL12, TNPO2, MRPL42, UBE2C, GARIN1B, RAB32, FMR1-AS1, MYL6, KLHDC7A, AC048344.4, AJ003147.2, PCNX4-DT, ALDH5A1, SETD2, NCBP2L, NKX2-1, ZNF653, KCNK15,
SYT8, Z82243.1, TIMM17A, FABP5P6, METTL2B, CYTH4, HNRNPUL1, RBM14, ATP6AP2, HOXB-AS3, PYM1, NXT2, IL10RA, CCNT1, SLIT1, PIP4K2A, NAALADL1, DENND2B, AP002840.1, HNRNPH2, RPL18, LINC02171, PIAS3, TRPM6, ENSG00000228835,
USP11, ADORA2B, TTYH3, PIGO-AS1, BHLHE40, EPHB1, GFI1B, NR4A3, CYP2E1, TMOD4, ZNF438, ENSG00000283186, TRIM16L, TMEM230, SLCO3A1, TTPA, AC009403.2, LHFPL6, IFT25, GPHRB, ZNF536, FAM228B, MRPL14, PARD3, RWDD4,
HSCB, SLC13A2, ENSG00000250770, CDC42EP1, PUM1, ADCY6, FAM131C, LARS2, ASPH, LINC02279, CNOT10, AKT3, MED13, NDUFAF6, WDR89, ISL1, ENSG00000283627, HCRTR1, UBE2Q1, ZCCHC4, PSMF1, MED11, TTC34, ZNF503, PRRC1,
CPT1C, HMGCS2, PANK4, HRH2, MGAT4A, AC068944.1, PPIL6, MAPRE3-AS1, METTL14-DT, IGHVII-65-1, KMT2B, NUDT18, NSD2, SMIM14-DT, ABCG5, AL450267.1, CADM4, ZBTB41, SESTD1, ZNF622, AC106789.1, RNY1P11, KLC3, MRPL38, BPIFA1,
TRIM9, ITGAE, WDR55, TWIST1, TNS1, KRT80, RNY1P10, TNS1-AS1, RNASET2, ENSG00000250853, HSD17B3, ENSG00000271048, AC134682.1, ENSG00000277112, IL17RB, SFXN4, TDRD7, AC018635.2, IGLV1-51, LOC105372705, ARMCX4, SLC9A1, DDHD2, AC025244.1, CIAO2A,
SART3, MYO1A, ARHGAP12, NEXMIF, FRMD4B, ENSG00000231120, CPTP, CCDC7, CYTH1P1, RPS4Y1, NRL, ABCB10, LINC02545, ENSG00000274760, ENSG00000228525, RNA5SP155, ENSG00000226314, MRPS9, LINC01411, CLK1, ENSG00000223475, PLEKHO2, L34079.3, UXT, PPIL1,
ENSG00000228265, ENSG00000253874, GGH, PRSS54, LINC01285, SULT2B1, SNORD88A, FAM66B, MARCHF8, ENSG00000213999, AP001469.1, PIGN, RGS5, MTM1, TBC1D24, FAM3B, FOXS1, FAM237A, LINC01410, EXD1, ENSG00000244153, BPTF, ENSG00000239552, HDHD2, SCN1B,
SH2D6, YAE1-DT, ENSG00000228624, MFF-DT, BCAS2, STMN3, HSPA4L, ENSG00000233613, PAXIP1, PON2, TTC17, LOC102723701, RPS20, ENSG00000260342, RPL3, DNPH1, LOC105369147, ENSG00000258376, RNA5SP448, MTRES1, KIAA1143, FBXL4, CEMP1, AP002478.2, AL033504.1,
ENSG00000255507, LOC284788, P3H2-AS1, SLC6A6, ENSG00000256007, RNU2-13P, EML2-AS1, SLC38A5, DNAJC3-DT, MIR5695, PDE1B, IFRD2, EID1, OR2I1, RAP1GAP, ENSG00000228956, TYW3, HMSD, LEKR1, TEX30, LRP4-AS1, ENSG00000224069, RNU11, DDC-AS1, ENSG00000234624,
CSNK1G3, TRAJ54, ENSG00000250562, AC091564.3, LATS2, AC239800.2, DEPP1, RNU6-928P, SOS2, AP005329.3, GNG12-AS1, DHCR7, ZNF484, DGAT2-DT, RNU6-92P, CCDC91, FBXO24, ANKRD34B, TMEM161B, RNF183, ENSG00000216775, LRRC74B, LOC124900890, NYNRIN, ENSG00000258539,
MACO1, LINC02130, FYRD1, GMPR, FUZ, SLC22A11, ENSG00000278975, ZNF502, SMC1A, SERINC2, FBXO11, ENSG00000273885, MT-TP, MORN1, NSMCE4A, GNA15, TUBA1A, RNA5SP491, ZNF789, ENSG00000234967, HLA-E, CIAO1, KRT24, COL8A2, ENSG00000234206,
ENSG00000270347, MIR4697HG, TSPO, SLPI, DBF4, RARRES2P6, CTXN1, YIPF5, UBE2Q2P1, CRKL, USP22, PPP1R1B, ENSG00000237876, DCUN1D4, NACA4P, ANKRD20A5P, NUP107, RELB, ENSG00000267121, LRRC47, ASAP1, NDUFV2P1, ZNF226, ENSG00000254286, LOC105375875,
THG1L, CLEC16A, ENSG00000214200, TRAV13-1, SHPK, ACTL6B, ZNF165, ENSG00000231888, DOHH, HAUS5-DT, NEURL3, ENSG00000186448, BOD1, RAB23, RTL8A, AREG, LINC02064, ATP7A, LRRC8E, LINC02458, AFG1L, AP002807.1, TMEM151A, SAMD11, RNU6-380P,
PRSS59P, PRORP, MPPE1P2, SPEM1, AJUBA, ZNRF3-AS1, ZSCAN12, GRIN1, ENSG00000197912, FEZF1-AS1, EXT2, CDRT15P3, AC084291.1, AC022007.1, NAAA, SPPL2A, GIMAP1-GIMAP5, ENSG00000226900, REC8, AC009163.4, NAGA, RPS29, BECN1, AKAP8L, ENSG00000267340,
GPS2, ENSG00000231222, BICRA-AS2, PYGL, PLEK, DTD1, YRDCP1, AC087239.1, SMAGP, DSTN, RNU1-125P, ENSG00000225446, AC103702.1, C1orf220, RHBDF1, SUPT20H, HEATR5A, AC103724.3, SMIM14, PHETA1, MDC1-AS1, NFATC2, UBAP1, H2AC7, AC079031.2,
RNF121, ENSG00000260341, FOXP2, GKAP1, LINC01359, RPS12P29, PCGF3, RPS4XP21, ENSG00000224968, CRYZL2P-SEC16B, ENSG00000269921, AKAP12, RGCC, MED24, CTU2, CNOT3, LIPE, ERMN, AL031056.1, FGL1, VEZT, ENSG00000278952, LINC01465, ENSG00000250257, TMC1,
HAT1, AC092807.1, INSC, LOC124900217, ZNF783, AL136234.1, ENSG00000268163, TENT5A, DKK1, BLCAP, RAB29, RABAC1, ENSG00000280217, OTUD6B-AS1, TCEA2, MIR5707, ZPBP, RUFY1, NME9, LINC01426, ZNF416, RNU6-160P, AC098828.2, ENSG00000239556, ACVR2B-AS1,
AC008652.1, ENSG00000264668, ATP5MF, ENSG00000230658, RABGGTB, ENSG00000231991, ANKRD33BP1, ENSG00000282993, SNORA80D, ARPC1B, EFCAB11, TOMM5, RHPN2, STARD10, IL2RA, SLCO1A2, FLRT2-AS1, UBE2T, CDH13-AS2, GTSE1, LOC100420052, PROK1, UNC5B, ENSG00000228506, EMP3,
SGCA, SKIL, NUCB1, SMAD3, PRPS2, TFCP2, MIR4436A, DTNB, ZNF516-AS1, WNK4, TNFSF12-TNFSF13, MIR3912, ARL2BP, SVIL-AS1, TRIM50, AC073896.5, AC004156.1, RPS19, FOXRED2, UBN2, CCNYL1, MRPL1, BTN2A1, UBL5, PTDSS2,
DKFZP434A062, ENSG00000232668, TEAD2, ENSG00000233514, TMEM187, AC004597.1, IL13RA1, WFDC21P, MED23, ENSG00000248216, ZNF124, PCDHB12, ENSG00000231280, ENSG00000261448, MTND4P28, RPS11, SLC35A5, TMCC2, RPL27P7, ENSG00000267952, ENSG00000144455, AL157832.1, WDR64, KATNBL1, ENSG00000255198,
ENSG00000254502, AC007950.2, SMARCC1, AC243585.2, BTG1, AC139149.1, CPSF4L, ZBTB46, TLE1-DT, ILK, LOC100507053, MIR6080, FUCA2, CMC4, CAPN8, ENSG00000272297, BORCS7, AC079447.1, IGHV3-16, DHTKD1, GALC, CALU, SLC25A18, ENSG00000236018, KRTAP5-5,
ENSG00000259109, SOS1, SLC36A2, TMEM63B, ENSG00000228512, NDUFA3, UTP23, LYRM2, ENSG00000232065, PAWR, TUBGCP3, C1orf21, GOLM1, ACOT11, AL031665.2, ENSG00000278813, SPTSSA, ENSG00000226005, STX11, MX1, TMEM65, ENSG00000225138, COMMD6, EEF1G, ENSG00000226756,
SLC25A19, ENSG00000280139, INTS14, PPP1R13B-DT, IDI1, TAF4, ENSG00000255552, HGF, MIEN1, MIR6854, RNU6-859P, MTPAP, CAMTA2, ZNF554, MCM3AP, ENSG00000259354, AC112512.1, AC027682.2, NADSYN1, RCC2, GPHA2, NDUFS2, SCO2, LOC100129844, MET,
STK4, FAM120C, ATAT1, AC092336.1, EIF4EBP2, LOC124904039, LOC124906551, H3P9, DBNDD1, MIR4646, NUDT19, ENSG00000234721, PRDM10, ENSG00000280419, ENSG00000253329, BTN2A2, RBMS3-AS3, OTULIN, SCRN3, TBC1D8B, QSOX2, CHRNA5, ENSG00000230155, PPP1R21, DDX11L2,
LOC101927793, CPLANE2, MOAP1, ZNF706, ERAP1, SLAIN1, PCYT1B, AC103925.1, ENSG00000255513, ENSG00000218586, AL121820.2, CNOT9, CAV2, AGPAT3, SMIM1, NR3C2, MAP3K6, WDR1, RAB7A, GRM1, PHLPP2, GABRP, ENSG00000004866, TMEM223, LINC02154,
ESYT2, SMAD5, RPL7L1P21, SNRPG, BMP8B, PCDHB11, RIPK2, PHF23, XTBD1, MALAT1, ZNF48, PYGB, MT1P3, AL023803.3, AC012073.1, CBY3, LOC644909, NREPP2, SCIN, FAM194C, PIKFYVE, FKBP15, ENSG00000265316, H2BC15, VPS33B,
BMP8A, ENSG00000231468, AGER, VSTM4, CLASP2, TMEM266, DNAJC27-AS1, CCND3P2, MARVELD2, ENSG00000267530, TNNC2, ENSG00000243802, SETDB1, KIAA0040, GDNF, KIR3DP1, RPP14, RN7SL246P, COX5A, MVK, PABIR1, SLC71A1, ENSG00000253819, MPG, ZNF540,
LPCAT1, KATNAL2, SMIM45, ARL5A, OSGEPL1-AS1, AC007849.1, TAL1, SLC2A12, CACFD1, COPS8-DT, RHOD, ENSG00000231424, HMCN1, ENSG00000205360, ALKBH7, NUP54, ZDHHC20, ADAMTSL5, AL122017.1, NNMT, EIF5B, LOC101929460, ZNF382, LRP4, LRRC8B,
RPL18A, CADM1-AS1, DNAJB6, HIRA, ASXL3, SYT14, EWSAT1, ARHGEF7, TK2, LDB1, ENSG00000260608, MLLT1, PPP1R3F, MAP1A, ORMDL2, AC008438.2, RN7SL63P, JADE1, ULK2, STXBP1, MIR665, ENSG00000234535, H3C12, OXNAD1, ENSG00000267140,
HNF4A, ENSG00000231398, CEACAM21, AL022323.2, MIA3, HECTD4, GLT8D1, CGAS, NIPSNAP3A, DHRS11, TMEM120B, RBM8A, POLR2D, ENSG00000233674, CCDC14, CPNE5, ENSG00000205464, GARRE1, PCDH10-DT, AL596087.3, GPA33, APOL2, LRP3, ZBBX, CHST1,
MBD4, NQO1, OR5BH1P, LINC02530, CREBRF, MX2, ZNF10, RNU2-35P, ENSG00000270069, SLC25A44, MIR4672, TPD52L2, PLIN2, SDHAF4, ENSG00000224100, DISC1, TMEM132E, CARNMT1, TEX19, EFNA1, MYRF, MIR6076, TAF6L, MELTF-AS1, RUBCN,
ENSG00000267472, NT5C, AC079298.1, GNL3, NAIF1, TNFSF9, BLOC1S6, ENSG00000227492, ARMC12, NOD1, RNU6-70P, KLC1, DYNLT2, MKLN1, LNX2, CARS2, UBE2E2, KCTD15, NEK8, ENSG00000257252, CYB5R4, ENSG00000227438, TLX2, EMX1, ENSG00000260714,
ST6GALNAC6, FAM204A, ZNF41, ATXN7L2, APH1B, EPHA6, COQ10A, AGT, MSL3, NCAM1, SCAMP1-AS1, MYO6, COL16A1, ENSG00000267905, HSPA14, GSN, AC068389.2, TMEM59L, DDX17, TP53INP2, ATXN10, TMEM139, FBRS, ENSG00000223653, GALNT14,
SNAPC5, VTRNA1-1, ALOX12B, POLR1E, LOC100288590, PYCR1, ENSG00000271949, PGK1, AC073342.2, LOC124900307, RUSF1-DT, SP110, SCNN1G, AP001412.1, EXD3, VMA12, ZFYVE9, ARSG, ITGB7, ISY1, MRPL11, PPT2-EGFL8, AMDHD2, CERS6, AC008622.2,
PANK2, SRSF4, DDX21, NDUFV1, MIR760, SNORA80B, KIAA0753, SMOC2, AC022858.1, FAM163A, CASP5, ENSG00000273004, MYNN, ENSG00000226543, GNB4, LOC127814295, MIR203A, ENSG00000224671, ENSG00000256206, AC087721.1, ENSG00000265168, LOC100419830, ENSG00000235237, RCAN2, AC084083.1,
CMPK2, OPLAH, EXOSC9, FAM241A, THAP4, ATP8B4, HNRNPR, ENSG00000280987, ENSG00000254678, CYP4F8, ENSG00000261313, MISP3, ENSG00000224727, ENSG00000231150, SPECC1L, MRPL20-AS1, AC137590.2, MIR181D, CAPN2, ELOA-AS1, CT47C1, LZTS2, NBPF15, ENSG00000159712, ENSG00000275559,
ENSG00000249774, FIGN, GPR89P, PTGIS, R3HDM4, DHX37, AC019257.2, ENSG00000253582, ENSG00000268153, PGM3, G6PD, AC021549.1, GPT2, SLC39A6, AL159972.1, GAR1, CYLD, ACTN1, CHUK, EMILIN2, PP2D1, ZFAND3-DT, AC005609.5, RPH3AL, ASIC1,
MAOA, ZGPAT, ZNF25, ATG12, MLST8, PRMT2IP, SCP2, ANKRD6, TUT4, IFI6, TAOK2, NUP93-DT, RPS14, TBX5, LOC124903372, GOT2, SMO, AC007342.1, DRD2, MATN2, RNU6-1007P, RDH16, DGKB, RPL26P20, TCP1,
ANKDD1A, MIR4531, AC008403.3, ENSG00000235967, GPATCH4, ENSG00000254042, RPL17P12, AC010997.5, CPT2, TIMMDC1, CCT6P2, MICOS10-DT, WBP1, AC068675.1, Vault, AC110285.6, ENSG00000232096, AC026785.3, ENSG00000279790, ENSG00000268400, ENSG00000229519, SNORD54, GPC1, RNA5SP349, GATD1-DT,
ZBTB24, DDX47, SLC17A3, TNFRSF19, STXBP6, NEAT1, IRF6, ENSG00000224157, PMP22, AC008871.1, AC100830.2, COQ5, RN7SL143P, AC100775.1, ENSG00000244653, SLC24A4, ABLIM1, LINC02815, AC135048.3, NCDN, HSPA8P15, RPS12P31, CPOX, MMP28, SLC25A32,
MEST, MIR4527, FBXO15, SPINK9, RPL26L1, ZCCHC24, LRRC61, ENO4, SPTY2D1, NKAIN2, AC005224.1, PRRT1B, C8orf76, LINC01682, KIAA1549, AL353803.4, PPT1, MGA, GRID2, MIR4524B, ENSG00000176289, NOL6, RNASEL, TMEM168, MIR4999,
MRPL49, NKX3-2, ZNF428, MUS81, GALNTL5, CTDSPL2, ENSG00000238141, CALY, TEX261, AQP2, ZFP3, SH3BP5L, AC026780.1, LETM1, PTGR2, TIGD1, CARS1, ADAM32, TREH, TRAF3IP2, AL139807.1, AGPAT1, PCCA, AC005549.1, LOC100132659,
VN1R103P, AC239803.1, SRP72, TRAJ42, LINC02317, AL356489.1, PKIG, P3H1, RAD51B, LINC00467, TMEM87A, EMX2OS, ENSG00000223608, TEX14, ENSG00000235129, PRPF38A, AC114812.2, ENSG00000279711, TYW5, COX20, ERBIN, CRIM1-DT, ENSG00000275395, RANGAP1, CDC25C,
TSEN15, ZNF283, SPAG17, STIM2, ENSG00000259489, PMFBP1, C1orf105, LOC102723324, LINC01569, SAMD12, ZFP69, AC244453.2, ENSG00000273674, APEX1, GPATCH11, TPRXL, ENSG00000250910, MAP3K19, PROKR1, CDKN2B-AS1, TRBV5-3, APOF, MPRIP, ORC4, KIAA1191P2,
MYO18A, DMXL2, FAM110A, ENSG00000264813, CRLS1, HYCC1, CDK5R2, ENSG00000279369, DUS4L, RN7SL448P, AC105398.1, SNORA78, ENSG00000236555, LINC00957, ENSG00000277479, PLPBP, LOC101928994, RBMS2, CD46P1, LINC02219, ENSG00000273129, BICD2, DMRT2, ENSG00000277013, MINAR2,
GMCL1, DDX50, FKBP6, OMA1, ASB13, ENSG00000279536, GSDME, MED28, ATG9B, MIR6799, FBXL17, C1QTNF2, MZT2B, TRAJ37, ENSG00000235432, LINC02912, ENSG00000226659, AC092811.1, BTNL9, LINC01168, TMEM14EP, PCDHB8, ENSG00000228917, CRIP2, PTPRE,
CMPK1, AC008738.6, CPD, FAM91A1, ZNF425, KDM7A, ENSG00000224144, RRS1-DT, GPR158, TFPT, PSMA5, AC024560.1, MANBAL, ENSG00000243680, BCL2L12, SHC4, ENSG00000245694, TMEM185A, LINC02339, SLC25A1, PRODHLP, GTF3C2-AS1, GTF2A1, SP1, ENSG00000267144,
BMP4, MCOLN1, ASB9, EPHB4, H3Y1, SENP5, EOLA1-DT, SNCB, EHHADH, PWP2, HMGB3, KANTR, C4orf33, GLIPR1L1, RNA5SP237, EPOR, KPNB1, KBTBD11-OT1, WSCD2, ENSG00000273217, ZNF189, SNORA21B, CBLL1, METTL25B, AC006238.1,
NFASC, DISC1-IT1, MRPS18A, ENSG00000187762, TRIM14, CFAP69P1, MIR181B1, ENSG00000277072, COPE, AC093484.2, LINC02418, HPCAL1, SNHG25, MRPL41, AC145285.3, KAT5, CACNA1A, LRRC20, VTI1B, MEX3B, GLUD1P2, DRD3, ENSG00000203804, C8orf34-AS1, TRMT112,
ZNF836, ENSG00000251273, WDPCP, ENSG00000253172, JRK, CCDC194, PADI2, ZNF470, ENSG00000272556, ENSG00000262681, RN7SKP161, GNAT2, ADRB1, AC009686.1, PDE9A, C11orf91, ENSG00000260186, SRGAP2, AIG1, RNU6-920P, IGLV1-44, PAGE4, ENSG00000225632, TAF13P2, CEP97,
ANO10, HNRNPAB, SLC4A4, TIAM1-AS1, ACER2, ENSG00000233081, ENSG00000282870, LINC00970, RPS20P29, RPUSD2, AC093152.1, AL121999.1, ENSG00000255575, PNRC1, ENSG00000215158, RABEP1, WDR48, TRBV29-1, GSTA4, GIT2, AP001469.3, NLK, AC012513.1, WLS, AL359091.4,
ENSG00000229582, DLGAP1-AS5, QRICH1, TPRN, ENSG00000282206, MUC4, TSR2, ENSG00000272410, ZNF311, WDR73, SLN, UGGT2, TYW1, ENSG00000244247, ZNF555, AXIN2, LOC124904795, MAGT1, NR2C1, ARHGDIB, PRAME, AL139384.2, HEATR4, NEU3, AC005523.1,
LGALS7B, ENSG00000229122, ENSG00000213560, SCAI, CAMKV, TBC1D10B, ENSG00000247699, ZNF280A, GRM5P1, AC068418.1, ENSG00000279004, YWHAQP7, MATCAP1, LINC01800, PYCARD-AS1, CELF2-AS2, ENSG00000267452, SAMD4A, CRIP1, CACNB2, ATG16L2, ADORA1, SPAST, ACADL, LTBP2,
LOC105372441, CPSF1, KMT5B, BATF2, OR3B1P, OSGEP, CALB2, ENSG00000230997, SMIM12, OFD1, PASK, SP100, ENSG00000231441, OCRL, CSTF2, PTER, TBC1D9B, GPR162, AC011410.1, LOC124905271, AC129492.2, ENSG00000251431, CCSAP, NME6, CHCT1,
ADGRF1, PTPN9, GTF2H1, PSMB1, RNU6-182P, DMXL1, SLC26A9, PRDM1, CD109, WIPI2, NANS, USP6NL, KPNA6, CXorf58, HTRA2, CA2, LOC124902694, LOC105373525, KHDRBS3, ADAP2, SATB2-AS1, LOC105373974, PAX4, RNF227, PSMA8,
ACAA2P1, EFNA3, ZNF658, RNF224, MAN1A2, MIR4795, CCDC137, PLA2G12A, KCNQ3, APOL1, SSTR2, FUNDC1, STX5, SPATS2, UAP1, EPM2A-DT, TPST2, PRKD3, FGF22, RNU5E-6P, PRPF19, ENSG00000263963, AC009961.1, AL592402.1, ENSG00000227911,
EOLA2-DT, IFNLR1, ENSG00000220347, RNF44, IL16, HEATR5A-DT, TCAM1P, AJ009632.2, TMEM106C, STIMATE-MUSTN1, EIF3M, CHD6, AL353708.1, TTC29, LINC01547, ENSG00000249673, TOM1L1, CAMK2N1, TIPE1, TOGARAM1, RRBP1, RN7SKP3, PTGR3, MAGEH1, TMEM150A,
GPR156, AC105219.2, MAP7D3, CEBPD, FAM131B-AS2, ATP2B2, AC092652.2, TMOD1, LOC124900313, SPINK1, SOWAHD, ENSG00000267265, CCZ1, ENSG00000169093, ENSG00000280040, CISD1, TMEM14B, FLOT1, CAPN3, MTMR11, NT5C1A, SAT1, C8orf44, TMEM117, MAP9,
AL008635.1, WDR19, MCOLN3, ARFGAP3, LINC00473, PAQR3, ADGRA3, AC010761.5, PHF14, PCNX1, ENSG00000271002, ENSG00000275381, RPL7L1P8, CR559946.1, TOE1, SMYD4, VRTN, ENSG00000275646, FOCAD-AS1, RNGTT, HTR1E, GLCCI1, HEXIM2, EPO, S100A13,
PCDHGB5, AQP3, TSPAN13, AC005753.1, ZNF773, WDR13, REPS2, CACNA1E, APC2, BORCS8, SNORD26, AC116025.2, VAMP4, GNPNAT1, RNF217-AS1, LINC00926, DDAH2, JADE3, PLCXD1, CD27-AS1, CECR2, MAP2K5, ENSG00000263237, NGFR, PSME3,
MAPK9, RIMS1, OAZ2, ENSG00000233040, AL354813.1, KRT18P41, VILL, CAMKK2, UTP11, CEP95, CTNNA1-AS1, HABP2, PRADC1, RNU6-9, RNU2-37P, AC026401.1, PSMD7-DT, ATP6V1C2, TP53INP1, MIR4458HG, WIPF2, NIFKP5, CAMK1, ANKRD17, PSMB7,
SP140L, USP48, FAM169BP, AL449423.1, ENSG00000264138, FTL, LOC124903852, CAPN9-AS1, GNG3, PXT1, ENSG00000277922, VPS39, AC027763.2, TM9SF2, LDHD, ENSG00000231294, ENSG00000254929, UQCC3, ENSG00000259781, LINC01960, CYRIB, STAT2, ENSG00000279465, EXOC1, SHARPIN,
RFPL2, ENSG00000225521, EFL1, EIF4A3, SEPTIN6, BAG2, OSBPL10-AS1, LOC101928894, AL109811.4, AC009509.2, BBS5, MIR4470, IFIH1, LINC01145, ZNF460, ENSG00000230695, ENSG00000261453, PSMC3, ACTR1B, GFY, AC018761.2, GPN2, SIVA1, AP000431.2, ENSG00000243664,
RPS4XP16, TARBP1, LINC00620, ENSG00000244743, SDE2, DLGAP2, BRD2, RN7SKP219, AC004233.1, ENSG00000215871, PRXL2C, RNA5SP202, DUX4L17, NSMCE3, WDR93, ENSG00000186369, ENSG00000259753, PROM2, ENSG00000273299, PDE8A, TRIM33, SCIMP, ENSG00000229666, AHI1-DT, ENSG00000282840,
NPY1R, MTARC1, MIR4524A, S100A8, C6orf89, LOH12CR2, AC128687.2, FECH, MIR145, DBT, PACRG, ENSG00000232504, SLC5A6, ENSG00000237956, DDX23, TICRR, ENSG00000265798, SEC61G-DT, AGAP2-AS1, RN7SL784P, MPND, LINC02901, JAM2, RAB15, ENSG00000282278,
GTF3C2-AS2, PARD6A, CAMK1D, SEC63P2, ENSG00000237849, WWP2, IPCEF1, ENSG00000258790, RNY3, TMEM50A, VWA8-AS1, ZNF850-DT, ENSG00000254722, LOC101929488, AP006545.1, ENSG00000279861, DGCR6L, LETMD1, EDRF1-DT, AL359697.1, NRAD1, LNCOC1, NOC2L, JMY, PAN2,
ENSG00000232739, LINC02990, PDZD7, GPR85, MIR4685, ENSG00000271714, ENSG00000270917, ENSG00000260828, TK1, VPS36, STK36, ARPC2, ZDHHC14, SUMO2, OXR1, WDR35, MARCO, SLC10A7, GDAP1L1, WRN, AC010907.2, DDX59, DDX43, ENSG00000267599, DNAAF4,
IFNAR2-IL10RB, PSME2P3, ENSG00000230682, ENSG00000269014, ENSG00000263749, ZSCAN16-AS1, ENSG00000120709, LINC02403, GPR15LG, GHET1, HLA-F-AS1, ENSG00000122872, LONRF1, BIRC6, AL160291.1, SEZ6, ENSG00000229961, PLEKHA2, SAXO2, AL160408.2, SLC6A8, RTL5, ENSG00000248693, PCBD1, IQCK,
AC012485.1, PKNOX1, SACM1L, SNAP23, FEZF1, GIPC2, CCDC71L, ENSG00000247735, AP000350.5, BRMS1, NUP205, ENSG00000268938, AC025176.1, SEC23B, FAM114A1, KIAA1671-AS1, MYCL-AS1, RFXANK, AC129507.3, GGT1, TMEM50B, C5orf63, ZSCAN20, ZNF223, AC044873.1,
WRAP73, FMR1, FKBP5, SECISBP2, ALKBH6, SAC3D1, FHL2, ENSG00000254363, DDX3X, SYNGR2, RXRA, EIF3L, PTPN18, TECPR2, ENSG00000226388, SHOC1, ENSG00000259923, PPOX, SIM2, RUVBL1, PVT1, AL358781.1, CACNA1B-AS2, PITX1-AS1, HLA-DQB1,
ZNF468, ENSG00000267676, GCSHP2, PTGES3L-AARSD1, SETD5, PAGR1, LOC101927557, MYO1E, RNASEK, SNORA10, NPRL2, ENSG00000279507, NEUROG2, ARHGEF25, AQP10, ENSG00000279423, ANKRD28, AC015853.1, TRIM8, BCAM, ZNF20, RBP1, ENDOV, ENSG00000260778, METTL27,
LEFTY1, ENSG00000277599, ENSG00000276873, IL17B, FLYWCH2, FCRLB, MARCHF6, CCDC13, PTPRA, RHOH, UQCRQ, TSSC4, PUS7L, ENSG00000279886, SNORD60, CNOT7, MIR3120, SH3YL1, MED6, ZDHHC22, VLDLR, TSGA10IP, POLN, NLRC5, ENSG00000213160,
ENSG00000255169, TYMS, PLEKHG3, GPR22, MRPS26, LINC00698, MTND5P30, CTSK, MIR4692, MAGED2, IKBKG, IRAK1, ENSG00000237620, NCOA3, RCC2-AS1, ENSG00000230457, LINC01915, ENSG00000279764, PDXDC2P, CDNF, AL590867.1, TRDN, RPL39, WTAP, ZNF738,
TCL1A, CD276, RHOBTB2, NPRL3, ENSG00000255872, VRK3, UBA2, MYCL, ENSG00000277502, DZANK1, ZHX3, DUSP15, INTS6, AC096996.2, GALNT4, ENSG00000256825, ENSG00000255144, GLB1, WIPI1, POLR3K, FOXK1, DSG1, AL031674.1, WBP2, LINC01115,
ENSG00000266728, PDXP-DT, NRBF2, B3GNT4, TRIM13, HOXA10-HOXA9, DLST, MAN1C1, CHAMP1, ABCC10, TREML2, LMCD1, ENSG00000145391, BAZ2A, MIIP, AC009041.3, DNAJC1, ENSG00000261882, ENSG00000226200, SMG7, C16orf86, PRICKLE4, MAT1A, LGALS3, ENSG00000159247,
YEATS2, OPN3, ENSG00000237590, ENSG00000226510, HES1, TM7SF2, EXOSC1, C1orf167, RNVU1-22, RPS7P11, FER1L5, AP5M1, ENSG00000282988, AP001160.3, SIT1, ENSG00000250222, LOC124902623, ENSG00000200243, DRC12, ALDH3B1, UBE2N, ENSG00000232595, LIMCH1, ENSG00000279372, H3P42,
CLTC, AL117335.1, DNAAF19, CACNA2D1, AC015967.1, SKIC3, LARS1, ZNF418, AC004771.3, PCDHB2, KPTN, SLC35A1, PRKCH-AS2, ENSG00000215184, ZCCHC12, AC022382.1, MAD1L1, MIR3650, MIR361, PIR, ENSG00000224311, SAMM50, WDR33, ENSG00000216331, SERINC3,
AC104119.1, TMEM242, FOXP4, AC254629.1, COL1A1, ENSG00000260909, RPS6P3, AIMP2, ANP32A, ARG2, C1orf74, PGAP1, RNF182, TMEM51-AS1, OR10AE3P, KCNJ11, ENSG00000272145, ENSG00000236445, ASNSD1, VPS37A, ZNF507, CAPN11, MMS19, ENSG00000259060, RNU4-81P,
FGFR1OP2, BTBD19, ATP10D, AC002398.2, CDH22, AKT1, PPP1R26, PDE6G, CXCR6, MTHFD1, SRSF5, GARIN5A, PNP, LRP5L, AL162591.2, CCER1, CEBPA-DT, GPKOW, ENSG00000272931, RSRP1, AC025257.1, PDXK, LINC02525, DIDO1, CCDC38,
TMEM254, CCDC71, CNTNAP5, DEDD, ENSG00000230138, ENSG00000267779, ENSG00000231529, POLR2G, PECR, ENSG00000234061, ISOC1, GCC2, TUBD1, ENSG00000258743, FAM168B, ABCA7, CFAP97, ESCO1, ATG2A, NIF3L1, ENSG00000274594, RHOV, LOC100419654, AL356652.1, SLAMF8,
SPATA20, AIF1L, AC005096.1, POF1B, CHD9, GAS1RR, RREB1, FNDC11, L3HYPDH, MIS12, ESAM, MTND5P1, GLULP1, AGTRAP, VPS37C, EIF4G2, AHNAK, FBXO41, HSPA7, AC073957.2, TYW1B, LINC00662, CATSPERD, RNU7-90P, ENSG00000234548,
FOXN2, SMIM2-AS1, ENSG00000212127, IPO8, IFT54, BLOC1S4, TAF4B, BLM, AL353699.1, STUB1-DT, MIR22HG, SLC38A3, RBM4, SDHAF1, RN7SL30P, ENSG00000232298, MIEF1, RPUSD4, DDX42, TMEM61, AC093010.2, SIX2, CHID1, AC012442.2, ENSG00000233058,
ENSG00000254417, OR2A14, GTF3C1, ACKR5, DHPS, ATP1B3, SLC39A2, ELOBP1, ENSG00000250325, CXXC5, TNK1, MMP25, OPRM1, ZNF606-AS1, APBA1, RASA3, VPS45, CCDC124, CAMP, CBR4, OVOS2P, H2AC13, CBX5, ENSG00000249744, IGHV1-14,
DLX2-DT, TRBC2, AL157937.1, ENSG00000279617, AC113346.1, ENSG00000255379, AC018358.1, RPL17P38, ACTB, ANTXR2, ENSG00000236741, ENSG00000267477, PPP4R1, ZNF460-AS1, AC025437.4, SPINDOC, ENSG00000214900, IL26, ASB5, CLPB, PRKAR1B, AC091544.5, AL358452.1, AC010329.1, OOSP2,
GPSM1, GTF3C3, PLD3, SORBS3, IL38, NTNG2, KDM5C, MCAT, ZCWPW1, CD63-AS1, ENSG00000258074, DGKQ, NREP-AS1, LINC01833, STK10, RPS27AP4, LERFS, ALG3, MIR548S, ANKFY1, SASS6, LEAP2, AC090912.1, ENSG00000256379, PFKFB3,
NDUFB4, NPDC1, MIR6131, PRPF40A, PGLS, ENSG00000240097, ENSG00000266527, CRY1, ENSG00000278990, ODR4, GRK4, PEX13, ENSG00000234607, LINC02396, NAA35, IFT57, ZBTB3, ENSG00000182621, STUB1, SLC27A2, ORC5, PEX3, HSPE1-MOB4, RGL4, AL160411.1
